positive regulation of mesodermal cell fate specification (GO:0048337)
Caenorhabditis elegans, WormEnrichr library GO Biological Process 2018

Set type: genes annotated to a Gene Ontology biological process

Genes (10):
- sem-2 (Transcription factor sem-2)
- ceh-20 (Homeobox protein ceh-20)
- sys-1 (Beta-catenin homolog sys-1)
- fozi-1 (Formin-homology and zinc finger domains protein 1)
- hlh-1 (Myoblast determination protein 1 homolog)
- sma-9 (Transcription factor sma-9)
- lin-12 (lin-12/Notch intracellular domain)
- lin-39 (Homeobox protein lin-39)
- mab-5 (Homeobox protein mab-5)
- let-381 (Forkhead box protein F)
